Organism: Mus musculus
Source: miEAA, miRWalk Pathways mature

microRNAs (9):
- mmu-miR-15a-5p
- mmu-miR-181a-5p
- mmu-miR-223-3p
- mmu-miR-26a-5p
- mmu-miR-301b-3p
- mmu-miR-30e-5p
- mmu-miR-34b-5p
- mmu-miR-425-5p
- mmu-miR-7b-5p

microRNA set: mmu03060 Protein export
